Set: Gamma-aminobutyric acid transaminase deficiency ORPHA:2066
Species: Homo sapiens
Database: Enrichr library Orphanet Augmented 2021
Set type: genes associated with a disease
Resource: http://www.orphadata.org/

Genes (101):
- ABAT (4-aminobutyrate aminotransferase)
- ACSL6 (acyl-CoA synthetase long chain family member 6)
- ACTL6B (actin like 6B)
- ADGRA1 (adhesion G protein-coupled receptor A1)
- ALDH6A1 (aldehyde dehydrogenase 6 family member A1)
- AMER2 (APC membrane recruitment protein 2)
- AQP4 (aquaporin 4)
- ARHGEF9 (Cdc42 guanine nucleotide exchange factor 9)
- ASCL1 (achaete-scute family bHLH transcription factor 1)
- ATP2B2 (ATPase plasma membrane Ca2+ transporting 2)
- B3GAT1 (beta-1,3-glucuronyltransferase 1)
- BRINP2 (BMP/retinoic acid inducible neural specific 2)
- CA10 (carbonic anhydrase 10 (inactive))
- CACNA1D (calcium voltage-gated channel subunit alpha1 D)
- CACNA1E (calcium voltage-gated channel subunit alpha1 E)
- CELF3 (CUGBP Elav-like family member 3)
- CHN2 (chimerin 2)
- CHRNA4 (cholinergic receptor nicotinic alpha 4 subunit)
- CNTN2 (contactin 2)
- CNTNAP2 (contactin associated protein 2)
- CNTNAP5 (contactin associated protein family member 5)
- CPLX2 (complexin 2)
- CPNE6 (copine 6)
- CTNND2 (catenin delta 2)
- CTXND1 (cortexin domain containing 1)
- CUX2 (cut like homeobox 2)
- DAO (D-amino acid oxidase)
- DIRAS2 (DIRAS family GTPase 2)
- DOK6 (docking protein 6)
- DSCAM (DS cell adhesion molecule)
- DSCAML1 (DS cell adhesion molecule like 1)
- ELAVL3 (ELAV like RNA binding protein 3)
- ELAVL4 (ELAV like RNA binding protein 4)
- FAM135B (family with sequence similarity 135 member B)
- FMO5 (flavin containing dimethylaniline monoxygenase 5)
- FXYD6 (FXYD domain containing ion transport regulator 6)
- GRIA2 (glutamate ionotropic receptor AMPA type subunit 2)
- GRIK3 (glutamate ionotropic receptor kainate type subunit 3)
- KALRN (kalirin RhoGEF kinase)
- KCNA2 (potassium voltage-gated channel subfamily A member 2)
- KCNC2 (potassium voltage-gated channel subfamily C member 2)
- KCND3 (potassium voltage-gated channel subfamily D member 3)
- KCNH7 (potassium voltage-gated channel subfamily H member 7)
- KCNJ10 (potassium inwardly rectifying channel subfamily J member 10)
- KCNJ9 (potassium inwardly rectifying channel subfamily J member 9)
- KIAA0513 (KIAA0513)
- LARGE1 (LARGE xylosyl- and glucuronyltransferase 1)
- LDLRAD4 (low density lipoprotein receptor class A domain containing 4)
- LRFN2 (leucine rich repeat and fibronectin type III domain containing 2)
- LRRTM3 (leucine rich repeat transmembrane neuronal 3)
- LY6H (lymphocyte antigen 6 family member H)
- MAN1C1 (mannosidase alpha class 1C member 1)
- MCF2L (MCF.2 cell line derived transforming sequence like)
- MPPED1 (metallophosphoesterase domain containing 1)
- MTSS1 (MTSS I-BAR domain containing 1)
- NAPB (NSF attachment protein beta)
- NCOA1 (nuclear receptor coactivator 1)
- NDRG2 (NDRG family member 2)
- NEXMIF (neurite extension and migration factor)
- NRXN1 (neurexin 1)
- NSG2 (neuronal vesicle trafficking associated 2)
- NXPH1 (neurexophilin 1)
- PAH (phenylalanine hydroxylase)
- PAK5 (p21 (RAC1) activated kinase 5)
- PEG3 (paternally expressed 3)
- PHYHIPL (phytanoyl-CoA 2-hydroxylase interacting protein like)
- PIK3R1 (phosphoinositide-3-kinase regulatory subunit 1)
- PIPOX (pipecolic acid and sarcosine oxidase)
- PLPPR1 (phospholipid phosphatase related 1)
- PPM1L (protein phosphatase, Mg2+/Mn2+ dependent 1L)
- PTPRN2 (protein tyrosine phosphatase receptor type N2)
- PTPRT (protein tyrosine phosphatase receptor type T)
- RAB11FIP4 (RAB11 family interacting protein 4)
- RAB3C (RAB3C, member RAS oncogene family)
- RALGPS1 (Ral GEF with PH domain and SH3 binding motif 1)
- REPS2 (RALBP1 associated Eps domain containing 2)
- RTN1 (reticulon 1)
- SEPTIN4 (septin 4)
- SEZ6 (seizure related 6 homolog)
- SEZ6L (seizure related 6 homolog like)
- SFXN5 (sideroflexin 5)
- SLC1A2 (solute carrier family 1 member 2)
- SLC22A7 (solute carrier family 22 member 7)
- SLC4A10 (solute carrier family 4 member 10)
- SLC6A1 (solute carrier family 6 member 1)
- SLIT1 (slit guidance ligand 1)
- SRGAP3 (SLIT-ROBO Rho GTPase activating protein 3)
- ST8SIA3 (ST8 alpha-N-acetyl-neuraminide alpha-2,8-sialyltransferase 3)
- STMN4 (stathmin 4)
- SVOP (SV2 related protein)
- SYNPR (synaptoporin)
- SYT4 (synaptotagmin 4)
- TF (transferrin)
- TMEM196 (transmembrane protein 196)
- TNR (tenascin R)
- TTBK1 (tau tubulin kinase 1)
- TTYH1 (tweety family member 1)
- UNC80 (unc-80 subunit of NALCN channel complex)
- UPP2 (uridine phosphorylase 2)
- VSTM2A (V-set and transmembrane domain containing 2A)
- VWC2L (von Willebrand factor C domain containing 2 like)
